NADH dehydrogenase activity
Pseudomonas aeruginosa PAO1, Gene Ontology annotations

Catalysis of the reaction: NADH + H+ + acceptor = NAD+ + reduced acceptor.

Identifier: GO:0003954
Parent terms: is a oxidoreductase activity, acting on NAD(P)H
Child terms with annotated genes: NADH dehydrogenase (ubiquinone) activity (12); NADH dehydrogenase (quinone) (non-electrogenic) activity (9)
Aspect: molecular function
Evidence codes: EXP inferred from experiment; IBA biological aspect of ancestor; IEA electronic annotation

Genes annotated directly (4):
- hpaC (4-hydroxyphenylacetate 3-monooxygenase small subunit): enables, IEA
- PA2691 (hypothetical protein): enables, IEA
- wbpA (UDP-N-acetyl-d-glucosamine 6-dehydrogenase): enables, EXP PMID:18621892
- wbpB (UDP-N-acetyl-2-amino-2-deoxy-D-glucuronate oxidase): enables, EXP PMID:18621892

Genes annotated directly: contributes to, IBA (6):
nuoE, nuoF, nuoG, nuoH, nuoI, nuoM

Further genes annotated to more specific terms (12):
ndh nuoA2 nuoB nuoD nuoJ nuoK nuoL nuoN PA1024 PA1056 PA1883 wrbA
